# Warfarin Action Pathway

Organism: Mus musculus
Source: SMPDB, Enrichment Map gene sets
Note: members projected from human orthologs

Genes (20):
Col1a1, F10, F11, F12, F13a1, F13b, F2, F3, F5, F7, F8, F9, Fga, Fgb, Fgg, Ggcx, Klkb1, Plat, Plg, Vkorc1

Identifier: SMP0000268
